Disease: Paresthesia
Species: Rattus norvegicus
Database: Rat Genome Database disease ontology annotations
Description: Subjective cutaneous sensations (e.g., cold, warmth, tingling, pressure, etc.) that are experienced spontaneously in the absence of stimulation.
Identifier: DOID:9003242
Synonyms: Distal Paresthesia; distal paresthesias; Dysesthesia; Dysesthesias; Formication; Formications
Parent terms: is a Somatosensory Disorders
Evidence codes: ISO sequence orthology

Genes annotated directly (22):
- mt-Nd6 (NADH dehydrogenase 6, mitochondrial): ISO from ClinVar PMID:25741868
- Mpz (myelin protein zero): ISO from ClinVar PMID:10071056
- Pmp22 (peripheral myelin protein 22): ISO from CTD PMID:12427913
- Scn10a (sodium voltage-gated channel alpha subunit 10): ISO from ClinVar PMID:25741868
- Sord (sorbitol dehydrogenase): ISO from ClinVar PMID:25741868
- Rac1 (Rac family small GTPase 1): ISO from ClinVar PMID:25741868
- Mme (membrane metallo-endopeptidase): ISO from ClinVar PMID:25741868
- Pkp2 (plakophilin 2): ISO from ClinVar PMID:15489853
- Fgd4 (FYVE, RhoGEF and PH domain containing 4): ISO from ClinVar PMID:25741868
- Capn1 (calpain 1): ISO from ClinVar PMID:17576681
- Ins2 (insulin 2): ISO from CTD PMID:9861226
- Pkd2 (polycystin 2, transient receptor potential cation channel): ISO from ClinVar PMID:25741868
- Eda (ectodysplasin-A): ISO from ClinVar PMID:16583127
- Ryr1 (ryanodine receptor 1): ISO from ClinVar PMID:20583297
- Polr3a (RNA polymerase III subunit A): ISO from ClinVar PMID:21855841
- Kbtbd13 (kelch repeat and BTB domain containing 13): ISO from ClinVar PMID:25741868
- Hnf1a (HNF1 homeobox A): ISO from ClinVar PMID:25741868
- Sptlc1 (serine palmitoyltransferase, long chain base subunit 1): ISO from ClinVar PMID:11242114
- Slc20a2 (solute carrier family 20 member 2): ISO from ClinVar PMID:16199547
- Ank2 (ankyrin 2): ISO from ClinVar PMID:18790697
- Tnxb (tenascin XB): ISO from ClinVar PMID:25741868
- Cacna1a (calcium voltage-gated channel subunit alpha1 A): ISO from ClinVar PMID:28492532
